rRNA import into mitochondrion
Gallus gallus, Gene Ontology annotations

The process in which a rRNA, ribosomal ribonucleic acid, transported from the cytosol into the mitochondrial matrix.

Identifier: GO:0035928
Parent terms: is a RNA import into mitochondrion; is a rRNA transport
Aspect: biological process
Evidence codes: IEA electronic annotation; ISS sequence or structural similarity

Genes annotated directly (2):
- PNPT1 (polyribonucleotide nucleotidyltransferase 1): involved in, IEA
- TST (thiosulfate sulfurtransferase): involved in, IEA; ISS
